Relations of Homo sapiens ANKRD40 in curated interaction databases, through Pathway Commons

ANKRD40 interacts with ADAMTS12 (BioGRID) [PMID 33961781]; AGO2 (BioGRID) [PMID 33961781]; AHCY (IntAct/BioGRID) [PMID 25416956, 25910212, 26186194, 28514442, 31515488, 33961781 and 1 more]; B9D2 (BioGRID) [PMID 33961781]; C1orf94 (IntAct/BioGRID) [PMID 28514442, 33961781]; CELA2B (BioGRID) [PMID 33961781]; CTRL (IntAct/BioGRID) [PMID 26186194, 28514442, 33961781]; DCAF4L2 (BioGRID) [PMID 33961781]; DNPEP (BioGRID) [PMID 33961781]; EHBP1L1 (BioGRID) [PMID 22863883]; ELAVL1 (BioGRID) [PMID 19322201]; ELP6 (BioGRID) [PMID 22863883]; ENDOV (IntAct/BioGRID) [PMID 26186194, 28514442, 33961781]; ENO1 (BioGRID) [PMID 22658674]; ENTPD1 (BioGRID) [PMID 33961781]; EP400 (BioGRID) [PMID 35271311]; F12 (IntAct/BioGRID) [PMID 28514442, 33961781]; FBXW7 (IntAct) [PMID 34591642]; FXR1 (IntAct/BioGRID) [PMID 21653829]; GATD1 (IntAct/BioGRID) [PMID 28514442, 33961781]; GNB2 (BioGRID) [PMID 37689310]; H1-2 (IntAct/BioGRID) [PMID 30021884]; H2AC21 (IntAct/BioGRID) [PMID 30021884]; IRF3 (IntAct/BioGRID) [PMID 28514442, 33961781]; ITFG1 (BioGRID) [PMID 25437307].
ANKRD40 interacts with KBTBD4 (BioGRID) [PMID 33417871]; KLHL33 (BioGRID) [PMID 33961781]; LAGE3 (BioGRID) [PMID 33961781]; LAMA2 (IntAct/BioGRID) [PMID 30021884]; LTA (IntAct/BioGRID) [PMID 28514442, 33961781]; MSI2 (IntAct/BioGRID) [PMID 28514442, 33961781]; MSX2 (IntAct/BioGRID) [PMID 28514442, 33961781]; MTMR11 (BioGRID) [PMID 33961781]; MYO6 (IntAct/BioGRID) [PMID 29467281]; NAA38 (BioGRID) [PMID 33961781]; NDUFC2 (BioGRID) [PMID 33961781]; NUP210P1 (BioGRID) [PMID 33961781]; NXF1 (BioGRID) [PMID 22658674]; OR52R1 (BioGRID) [PMID 33961781]; PHETA1 (BioGRID) [PMID 33961781]; PHYHIP (BioGRID) [PMID 33961781]; PIGT (IntAct/BioGRID) [PMID 28514442, 33961781]; PIN1 (IntAct/BioGRID) [PMID 25416956, 32296183]; PNPLA1 (BioGRID) [PMID 33961781]; PRDX2 (BioGRID) [PMID 33961781]; PRR27 (BioGRID) [PMID 33961781]; PRSS33 (IntAct/BioGRID) [PMID 28514442, 33961781]; PRTN3 (BioGRID) [PMID 33961781]; RAD23A (IntAct/BioGRID) [PMID 25416956]; RBFOX2 (IntAct/BioGRID) [PMID 26186194, 28514442, 33961781].
ANKRD40 interacts with RBM24 (IntAct/BioGRID) [PMID 26186194, 28514442, 33961781]; RCBTB1 (IntAct/BioGRID) [PMID 26186194, 28514442, 33961781]; RFC3 (IntAct/BioGRID) [PMID 32296183]; SDCBP (IntAct/BioGRID) [PMID 25416956]; SLC25A18 (BioGRID) [PMID 33961781]; SLC25A2 (BioGRID) [PMID 33961781]; SLC25A47 (BioGRID) [PMID 33961781]; SLC25A48 (IntAct/BioGRID) [PMID 28514442, 33961781]; SLC66A1LP (BioGRID) [PMID 33961781]; SMAP2 (BioGRID) [PMID 29395067]; SOX5 (IntAct/BioGRID) [PMID 28514442, 33961781]; SPHK1 (BioGRID) [PMID 33961781]; SUMF2 (IntAct/BioGRID) [PMID 26186194, 28514442, 33961781]; SWSAP1 (IntAct) [PMID 31665741]; TLE2 (BioGRID) [PMID 37689310]; TLE3 (BioGRID) [PMID 37689310]; TPRG1L (BioGRID) [PMID 33961781]; TRMU (BioGRID) [PMID 33961781]; TUBGCP3 (BioGRID) [PMID 23443559]; TYSND1 (IntAct/BioGRID) [PMID 28514442, 33961781]; ULK4 (IntAct/BioGRID) [PMID 28514442, 33961781]; VHL (BioGRID) [PMID 21942715]; WBP2NL (BioGRID) [PMID 33961781]; WDCP (BioGRID) [PMID 35271311]; WDR86 (BioGRID) [PMID 33961781].
ANKRD40 interacts with WDR90 (BioGRID) [PMID 33961781]; YWHAZ (BioGRID) [PMID 35271311]; ZRANB1 (BioGRID) [PMID 35944360].